microRNA: rno-miR-328a-3p
Species: Rattus norvegicus
Database: miRDB v6.0
Method: targets predicted by MirTarget, scored from 50 to 100; a score above 80 is most likely real

Predicted targets, score 80 to 90 (12):
- Chrna4 (cholinergic receptor nicotinic alpha 4 subunit)
- Cpt1a (carnitine palmitoyltransferase 1A)
- Drd1 (dopamine receptor D1)
- Drgx (dorsal root ganglia homeobox)
- Enho (energy homeostasis associated)
- Kirrel3 (kirre like nephrin family adhesion molecule 3)
- Meis2 (Meis homeobox 2)
- Myo19 (myosin XIX)
- Nr3c1 (nuclear receptor subfamily 3, group C, member 1)
- Tesk2 (testis associated actin remodelling kinase 2)
- Ttc38 (tetratricopeptide repeat domain 38)
- Ulk2 (unc-51 like autophagy activating kinase 2)

Predicted targets, score 90 to 100 (3):
Casq1, Prss8, Tcf7l2
